acetyl-CoA C-myristoyltransferase activity
Rattus norvegicus, Gene Ontology annotations

Catalysis of the reaction: myristoyl-CoA + acetyl-CoA = 3-oxopalmitoyl-CoA + CoA.

Identifier: GO:0050633
Parent terms: is a myristoyltransferase activity
Aspect: molecular function
Evidence codes: EXP inferred from experiment; IDA direct assay; IEA electronic annotation; ISO sequence orthology; ISS sequence or structural similarity

Genes annotated directly (5):
- Podn (podocan): enables, IEA
- Scp2 (sterol carrier protein 2): enables, EXP PMID:8063752; IDA PMID:9325339; IEA
- Acaa1b (acetyl-Coenzyme A acyltransferase 1B): enables, EXP PMID:10064897; IEA
- Hadhb (hydroxyacyl-CoA dehydrogenase trifunctional multienzyme complex subunit beta): enables, ISS; IEA; ISO
- Acaa1a (acetyl-CoA acyltransferase 1A): enables, IDA PMID:9325339; IEA
